microRNA: mmu-miR-6922-5p
Species: Mus musculus
Database: DIANA-TarBase v9

Targets supported by HITS-CLIP (12):
Clint1, Fkbp8, Ggta1, Gm20605, Ipo7, Itsn2, Kpna3, Krt16, Lrch4, Papola, Ppig, Tmem64
